# Triglycerides measurement

Organism: Homo sapiens
Source: DisGeNET, all sources
Class: Laboratory Procedure

Score 0.1 to 0.3 (563):
NAT2, ABCA1, AOC1, ACACB, ADAR, ADCY5, ADRA1B, ADRB3, GRK3, AGTR1, AGTR2, APAF1, APOA1, APOA4, APOB, APOC1, APOC1P1, APOC3, APOC4, APOE, APOH, APP, FAS, ARHGAP5, BMAL1,
ARRB1, ZFHX3, ATP2A2, ATP2B1, BBS4, BCL2, BCL3, BIK, C1QC, C2, C3, MYRF, TMEM258, CACNA1C, CACNB2, CAD, CALCR, CAPN3, CASP3, CASP8, KRIT1, CD4, CD33, CD36, SCARB1,
CD40, CD44, CDKN1A, CETP, AKR1C4, CCR6, CNR1, COL1A2, COL4A1, COL4A2, COL11A1, CPT1A, NCAN, CTSB, CYP1A1, CYP1A2, CYP2B6, CYP4B1, CYP21A2, CYP27A1, DHCR7, NQO1, DR1, DRD2, ECHS1,
EDN2, EDN3, EDNRA, CELSR2, ELN, ENG, ERCC2, ESR1, ESR2, EYA1, EYA2, F2RL1, F7, FCGRT, FN1, FUT2, GAK, GALNT2, GAS6, GATA4, GCHFR, GCK, GCKR, GLB1, GSTA2,
GTF3C2, HGFAC, HIF1A, HLA-B, HLA-DQA1, HLA-DRA, HMGCR, HPN, HPR, HTR2A, HTR2B, ICAM1, IFNAR1, IGF1, IGF1R, IKBKB, IL2RA, IL2RB, TNFRSF9, INHBC, INPP5A, INSR, IRF3, ITGA2, ITGB3,
ITPK1, JAK3, KCNE1, KCNQ1, KIF11, KPNB1, LAD1, LCAT, LDLR, LEPR, LIPC, FADS1, FADS3, LPA, LPL, LRP1, SMAD3, MAP1A, MEF2A, MEF2C, MEIS1, AFF1, MMP13, MPV17, MSRA,
MYBPC3, MYO9A, NELL1, NF1, NFIA, NFATC3, NOS1, NOS3, NOTCH3, NPAS2, NPC1, NPY1R, NUMA1, PCSK6, PAFAH1B2, SERPINE1, PBX3, PCK1, PDE3A, PDE3B, PDE4B, PEPD, PGR, PIGC, PIK3CA,
PKP1, PLA2G5, PLCB2, PLCG1, PLEK, PLTP, PON1, PPARD, PPP2R3A, PRKDC, PROX1, PRSS3, PSMD1, PTGFR, PTPRJ, PTPRN2, NECTIN2, RAP1A, RDX, REN, RPS6KA1, RPS6KB1, RXRA, RYR2, SCN2B,
SEC13, SLC1A7, SLC2A2, SLC4A1, SLC6A4, SLC9A1, SLC22A1, SLC22A3, SORL1, SP4, SPARC, SRP68, SYN2, ADAM17, TAGLN, TBX5, TBXAS1, TCEA2, TCEA3, TCF7L2, TFPI, TGFB3, TGFBR1, TGFBR2, THRB,
TIMP3, TLR3, TNNT2, TP53BP1, TPM4, TRAF1, TYMS, VAV1, VCAM1, VCL, VEGFB, VIL1, VWF, WNT2B, XRCC1, SLC30A3, LRP8, ALMS1, CSRP3, ESS2, SYN3, ARID1A, PLA2G6, FKBP6, MADD,
PLA2G4C, NPFF, SKAP1, DNAH17, NCOA1, JMJD7-PLA2G4B, DNAH11, ABCC3, IL18RAP, INPP4B, ALDH1A2, WHR1, ZPR1, BAZ1B, PKD2L1, ANGPTL1, PCSK7, SLC33A1, DLGAP2, ARHGAP29, FADS2, CABP1, PGS1, MRPL33, BCAR1,
CLOCK, BABAM2, ABCG1, IQCB1, NUP93, TRAM2, HERPUD1, NOS1AP, SNX17, GAB2, TRANK1, KCNE3, HDAC5, SAE1, NR1H3, IL18BP, CERT1, FAM13A, PRMT3, TRIB1, DLEU1, BTN3A3, PEMT, TOMM40, KAT5,
SLCO1B1, CTCF, CORIN, NRG3, EHMT2, WWP2, FAF1, TBC1D8, IL1RAPL1, DMC1, GPN1, NID2, ZNF652, COBLL1, ZNF507, NTNG1, R3HDM2, BAHD1, RPH3A, PDXDC1, SETD1B, STAB1, CEP68, GSE1, ZC3H4,
TBC1D1, SYNE2, KAZN, PPP1R13B, MAU2, SIK3, PLA2G15, CADM1, MAFF, FLRT1, DSTYK, TNFAIP8, RPAP1, ACOT11, SIPA1L1, DNM3, FGF21, TBL2, HAVCR1, NOX1, CPAMD8, TUBGCP4, HDHD5, MACROD1, A1CF,
MLXIPL, SIDT2, ANGPTL4, GMIP, GCNT4, POLK, CTDSPL2, TM6SF2, GPR85, GNG2, SEMA5B, DGCR8, PRMT7, CCDC93, UGT1A10, UGT1A8, UGT1A7, UGT1A6, UGT1A5, UGT1A9, ARL15, UGT1A4, UGT1A1, UGT1A3, TMEM106B,
RRN3, BNC2, GATAD2A, TXNL4B, PINX1, BANK1, RALGPS2, RIC8B, DNAJC17, MACO1, ACOXL, FBXL8, HEMGN, MAML3, ZCCHC8, ANGPTL8, BIN3, ASAH2, FMN2, ADPRM, PDXP, CPA6, PDSS2, TRIM54, TMIGD3,
DSCAML1, LRFN2, DOCK6, DIP2B, FBRSL1, GPAM, MARK4, SUGP1, SLC4A5, ALOXE3, PROK2, THADA, PIEZO2, SH2D4A, ZNF335, PCIF1, RBKS, SMOC1, SLC39A8, DUS1L, ABCG8, NUCKS1, MTARC1, WNK1, FTO,
B3GNT4, ADIPOR2, SUGCT, PRR5L, RMI1, TET1, PNPLA3, LPAL2, PBX4, SLC44A4, COL18A1, CMIP, PLA2G12A, OR5V1, TLR10, ST6GALNAC5, ROPN1L, ADGRV1, PPP1R1B, RNASEH2C, TMEM117, SPATA31H1, TMEM175, ABLIM2, ZNF512,
PLA2G12B, BUD13, RSPO3, HSH2D, FRMD5, SLC35D4, DOCK7, ZC3H12C, UBE3B, MCU, STARD13, CCDC149, NUP210L, TIMD4, PGAP3, TPTE2, ZNF101, RP1L1, FNIP1, IFT43, TIRAP, SORCS1, LINC01257, APOA5, MED12L,
GSTO2, ABTB3, AGBL1, NRN1L, KDF1, PIGU, ZNF513, UBXN2B, CTCFL, RFLNA, ZNF664, TTBK2, CD300LG, IL23R, APCDD1L-DT, VPS13B, GPR180, TTC24, SLC30A8, RILPL2, ARID2, UBR1, DLEU7, REEP3, JMJD1C,
SDK1, NEIL2, SLC25A30, PCSK9, ANKRD31, RNF214, SPRYD4, HECTD4, C17orf58, MAMSTR, C1orf167, DOK7, XKR6, LINC02774, BLOC1S3, OR4X1, MIR100HG, LINC02694, C1orf141, LINC01122, LINC02245, ACOXL-AS1, HAPLN4, CATSPER2P1, TYW1B,
GALNTL6, BDNF-AS, MIR4435-2HG, C8orf58, GAS6-AS1, ASAH2B, AGBL1-AS1, PPIEL, ANKDD1B, CDKN2B-AS1, GHRLOS, HPN-AS1, JMJD7, TPT1-AS1, ADPGK-AS1, WTAPP1, CTF2P, IQCJ-SCHIP1, PROX1-AS1, LUCAT1, APOC4-APOC2, STARD13-AS, CLMAT3, LINC01524, C5orf67,
LIPC-AS1, LINC02702, MEF2C-AS1, UBE2R2-AS1, LINC01169, LINC02576, C1orf167-AS1, APOA1-AS, LINC02456, HIF1A-AS3, LINC02571, CSRP3-AS1, DINOL

UMLS: C0202236
